Organism: Danio rerio
Source: FishEnrichr library Phenotype GeneRIF Predicted zscore
Set type: genes predicted for the term from their co-expression with genes already linked to it

Genes (114):
- snai1a (snail family zinc finger 1a)
- elavl1a (ELAV like RNA binding protein 1a)
- st14a (ST14 transmembrane serine protease matriptase a)
- sox11b (SRY-box transcription factor 11b)
- arf5 (ADP-ribosylation factor 5)
- chd7 (chromodomain helicase DNA binding protein 7)
- pou5f3 (POU domain, class 5, transcription factor 3)
- vangl2 (VANGL planar cell polarity protein 2)
- bmb (brambleberry)
- ezh2 (enhancer of zeste 2 polycomb repressive complex 2 subunit)
- smyd5 (SMYD family member 5)
- caprin2 (caprin family member 2)
- epcam (epithelial cell adhesion molecule)
- sox19b (SRY-box transcription factor 19b)
- hcfc1a (host cell factor C1a)
- dtl (denticleless E3 ubiquitin protein ligase adapter)
- kif11 (kinesin family member 11)
- gpc4 (glypican 4)
- rbpja (recombination signal binding protein for immunoglobulin kappa J region a)
- ctnna1 (catenin alpha 1)
- desi2 (desumoylating isopeptidase 2)
- ube2ib (ubiquitin-conjugating enzyme E2Ib)
- pnn (pinin, desmosome associated protein)
- fbl (fibrillarin rRNA 2'-O-methyltransferase)
- her5 (hairy-related 5)
- tjp3 (tight junction protein 3)
- ctcf (CCCTC-binding factor (zinc finger protein))
- ruvbl1 (RuvB-like AAA ATPase 1)
- hdac1 (histone deacetylase 1)
- racgap1 (Rac GTPase activating protein 1)
- uhrf1 (ubiquitin-like with PHD and ring finger domains 1)
- aurkb (aurora kinase B)
- ajuba (ajuba LIM protein)
- ddx39ab (DExD-box helicase 39Ab)
- metap2b (methionyl aminopeptidase 2b)
- sp1 (sp1 transcription factor)
- sall4 (spalt-like transcription factor 4)
- aurka (aurora kinase A)
- tbx16 (T-box transcription factor 16)
- irag2 (inositol 1,4,5-triphosphate receptor associated 2)
- flii (FLII actin remodeling protein)
- ssrp1a (structure specific recognition protein 1a)
- smad2 (SMAD family member 2)
- unga (uracil DNA glycosylase a)
- prmt6 (protein arginine methyltransferase 6)
- porcnl (porcupine O-acyltransferase like)
- cdh1 (cadherin 1, type 1, E-cadherin (epithelial))
- nucleolin (nucleolin multifunctional protein)
- elavl2 (ELAV like RNA binding protein 2)
- slc43a1a (solute carrier family 43 member 1a)
- tmprss4a (transmembrane serine protease 4a)
- gdf3 (growth differentiation factor 3)
- tp53 (tumor protein p53)
- cnp (2',3'-cyclic nucleotide 3' phosphodiesterase)
- ncapd2 (non-SMC condensin I complex, subunit D2)
- bmp15 (bone morphogenetic protein 15)
- cdc6 (cell division cycle 6 homolog (S. cerevisiae))
- top2a (DNA topoisomerase II alpha)
- pwp2h (PWP2 small subunit processome component)
- tnpo2a (transportin 2a)
- snu13b (SNU13 homolog, small nuclear ribonucleoprotein b (U4/U6.U5))
- ryk (receptor like tyrosine kinase)
- ctnnb2 (catenin, beta 2)
- cdc25b (cell division cycle 25B)
- jmjd6 (jumonji domain containing 6, arginine demethylase and lysine hydroxylase)
- apela (apelin receptor early endogenous ligand)
- dkc1 (dyskerin pseudouridine synthase 1)
- cyp26a1 (cytochrome P450 family 26 subfamily A member 1)
- pak4 (p21 protein (Cdc42/Rac)-activated kinase 4)
- epb41l5 (erythrocyte membrane protein band 4.1 like 5)
- eomesa (eomesodermin homolog a)
- ncaph (non-SMC condensin I complex, subunit H)
- ruvbl2 (RuvB-like AAA ATPase 2)
- mylipa (myosin regulatory light chain interacting protein a)
- smarca4a (SWI/SNF related BAF chromatin remodeling complex subunit ATPase 4a)
- wnt8a (wingless-type MMTV integration site family, member 8a)
- med24 (mediator complex subunit 24)
- rrm2 (ribonucleotide reductase M2 polypeptide)
- sox3 (SRY-box transcription factor 3)
- dvl2 (dishevelled segment polarity protein 2)
- grip2a (glutamate receptor interacting protein 2a)
- rbmx (RNA binding motif protein X-linked)
- fzd7b (frizzled class receptor 7b)
- hells (helicase, lymphoid specific)
- vrtn (vertebrae development associated)
- sae1 (SUMO1 activating enzyme subunit 1)
- tdgf1 (teratocarcinoma-derived growth factor 1)
- cnot8 (CCR4-NOT transcription complex, subunit 8)
- mtrex (Mtr4 exosome RNA helicase)
- dazl (deleted in azoospermia like)
- mapk14a (mitogen-activated protein kinase 14a)
- smad5 (SMAD family member 5)
- celf1 (cugbp, Elav-like family member 1)
- ror2 (receptor tyrosine kinase-like orphan receptor 2)
- esco2 (establishment of sister chromatid cohesion N-acetyltransferase 2)
- pard6gb (par-6 family cell polarity regulator gamma b)
- sass6 (SAS-6 centriolar assembly protein)
- aspm (assembly factor for spindle microtubules)
- lnx2b (ligand of numb-protein X 2b)
- hmmr (hyaluronan mediated motility receptor)
- ttk (ttk protein kinase)
- rad21a (RAD21 cohesin complex component a)
- cdt1 (chromatin licensing and DNA replication factor 1)
- gspt1l (G1 to S phase transition 1, like)
- arf1 (ARF GTPase 1)
- rarab (retinoic acid receptor, alpha b)
- fgfr1a (fibroblast growth factor receptor 1a)
- rac1a (Rac family small GTPase 1a)
- cdk2 (cyclin dependent kinase 2)
- plk1 (polo-like kinase 1 (Drosophila))
- axin1 (axin 1)
- cyp11a1.1 (cytochrome P450 family 11 subfamily A member 1, tandem duplicate 1)
- tbp (TATA box binding protein)
- spns1 (SPNS lysolipid transporter 1, lysophospholipid)

Gene list: intracellular mRNA localization
